Gene set: regulation of transcription by RNA polymerase II (GO:0006357)
Species: Danio rerio
Database: FishEnrichr library GO Biological Process GeneRIF Predicted zscore
Set type: genes predicted for the term from their co-expression with genes already linked to it

Genes (139):
micall2b rarab nusap1 anln ninl cyp11a1.1 cdk9 ahctf1 stm ccne1 her5 asz1 sox19b cnp cdk2 rbpja hdac1 snai1a gdf3 desi2 utp25 sp5l ncaph fbl nolc1
pip5k1aa mid1ip1l id1 mapk14a unga atp2b1a dkc1 rap1aa cfdp1 vox brca2 tbx16 vrtn eif4ebp3l hmmr irag2 sae1 nucleolin caprin2 tmprss4a foxh1 plk1 vgll4l hcfc1a apela
slc25a25a bmp2b cnot8 sass6 ctnna1 tbp hells aurka mych znf574 axin1 wnt8a slc43a1a avd esco2 tp53 elavl1a plrg1 pak4 pias4a rac1a ddx27 epcam sox11b nipblb
akap12b metap2b ror2 cdt1 sox3 lmo7b smyd5 smarca4a kri1 ddx39ab chd8 pou5f3 aspm asb11 kif11 ctsba arf5 vangl2 ccnb1 snu13b tdgf1 racgap1 ruvbl1 smad5 tnpo2a
chd7 ssrp1a ddx4 brd2a ryk gdf9 piwil2 her1 nanog sox19a etv4 ttk ruvbl2 uhrf1 dhx16 snw1 sall4 tor1 tjp3 prmt6 mylipa ncapd2 dtl top2a elavl2
cdh1 gspt1l pcna dvl2 micall2a jmjd6 ezh2 ccnd1 cdc25b mkks buc cenpw bmp15 slc16a3b
